Gene list: Flexion contracture - elbow
Species: Homo sapiens
Database: Enrichr library DisGeNET
Set type: genes associated with a disease
Resource: https://www.disgenet.org

Genes (51):
COL6A3 SELENON ELOVL4 B3GAT3 CPT2 COL12A1 EMD DES BGN RNU4ATAC PIGY LARGE1 MYH3 TPM2 TFAP2A NALCN DDR2 SRD5A3 TRPV4 CHST3 NIPBL FLNA PYCR1 COL6A1 ERCC6
SLC29A3 CRLF1 SCARF2 PLOD3 ATR RUBCN PSMB8 SNRPB SLC6A9 KY FKBP10 LGI4 ACTA1 CAPN3 SPRTN LMNA PLOD2 GJB2 ESCO2 COL6A2 PTDSS1 PITX1 ECEL1 TBX15 WNT7A
LIFR
